Epithelial-mesenchymal cell, Bladder, Transitional cell carcinoma
Mus musculus, CellMarker 2.0

Cell Ontology: CL:0002078
Papers: Gelsolin-like actin-capping protein has prognostic value and promotes tumorigenesis and epithelial-mesenchymal transition via the Hippo signaling pathway in human bladder cancer. Therapeutic advances in medical oncology 2019 (PMID 31068979)
Tissue: Bladder
Condition: Transitional cell carcinoma

Marker genes (3):
- β-catenin: experiment (PMID 31068979)
- E-cadherin: experiment (PMID 31068979)
- vimentin: experiment (PMID 31068979)
